Therapeutic Target Database, literature-reported target

Drugs by highest clinical status
Investigative: DY131 (agonist); biochanin A (agonist); daidzein (agonist)

Function: Isoform 3: Transcription factor that binds a canonical ESRRB recognition (ERRE) sequence 5'TCAAGGTCA-3' localized on promoter and enhancer of targets genes regulating their expression or their transcription activity. Plays a role, in a LIF-independent manner, in maintainance of self-renewal and pluripotency of embryonic and trophoblast stem cells through different signaling pathways including FGF signaling pathway and Wnt signaling pathways. Upon FGF signaling pathway activation, interacts with KDM1A by directly binding to enhancer site of ELF5 and EOMES and activating their transcription leading to self-renewal of trophoblast stem cells. Also regulates expression of multiple rod-specific genes and is required for survival of this cell type (By similarity). Plays a role as transcription factor activator of GATA6, NR0B1, POU5F1 and PERM1. Plays a role as transcription factor repressor of NFE2L2 transcriptional activity and ESR1 transcriptional activity. During mitosis remains bound to a subset of interphase target genes, including pluripotency regulators, through the canonical ESRRB recognition (ERRE) sequence, leading to their transcriptional activation in early G1 phase. Can coassemble on structured DNA elements with other transcription factors like SOX2, POU5F1, KDM1A and NCOA3 to trigger ESRRB-dependent gene activation. This mechanism, in the case of SOX2 corecruitment prevents the embryonic stem cells (ESCs) to epiblast stem cells (EpiSC) transition through positive regulation of NR0B1 that inhibits the EpiSC transcriptional program. Also plays a role inner ear development by controlling expression of ion channels and transporters and in early placentation (By similarity).
Class: Nuclear hormone receptor
Synonyms: Steroid hormone receptor ERR2; Nuclear receptor subfamily 3 group B member 2; NR3B2; Estrogen-related receptor beta; Estrogen receptor-like 2; ESRL2; ERRB2; ERR-beta; ERR beta-2
Gene: ESRRB
Target: Estrogen-related receptor-beta (ESRRB)
